Gene list: PMC6218627-fimmu-09-02533.nxml--UP Gene
Species: Homo sapiens
Database: Enrichr library Rummagene signatures
Study: PMC6218627
Set type: gene sets mined from supplementary tables of open-access papers
Resource: https://rummagene.com/

Labelled up (14):
BCL9L, BLM, BRAT1, GZMB, GZMH, IFNG, IL2RA, IRF4, LAG3, MT-ND4, NFKB1, NFKBIA, OR2I1, PARP10
